Therapeutic Target Database, successful target

Drugs by highest clinical status
Approved: Mycophenolate mofetil (inhibitor)
Patented: Urea and carbamate bioisostere derivative 1 (inhibitor)
Investigative: 1-methyl-1H-indole-3-carboxamide (inhibitor); 6-phenyl-3-(pyridin-4-yl)-1H-indole (inhibitor); C4-MAD (inhibitor); 2-Benzyl-6-methoxy-5-oxazol-5-yl-1H-indole (inhibitor); 6-bromo-1-methyl-3-(pyridin-4-yl)-1H-indole (inhibitor); 6-bromo-3-(pyridin-4-yl)-1H-indole (inhibitor); 1-methyl-1H-indole-3-carbonitrile (inhibitor); 2-methyl-3-(pyridin-4-yl)-1H-indol-6-amine (inhibitor); Selenazole-4-Carboxyamide-Adenine Dinucleotide (inhibitor); 3-(furan-3-yl)-1H-indole (inhibitor); 6-Methoxy-5-oxazol-5-yl-2-phenyl-1H-indole (inhibitor); C2-MAD (inhibitor); 3-(pyridin-4-yl)-1H-indol-7-amine (inhibitor); 1-methyl-1H-indole-3-carbaldehyde (inhibitor); 2-methyl-3-(pyridin-4-yl)-1H-indole (inhibitor); 3-(3-cyano-1H-indol-6-yl)-1-methyl-1-phenylurea (inhibitor); 1-(3-cyano-1-methyl-1H-indol-6-yl)-3-phenylurea (inhibitor); 3-(furan-3-yl)-1-methyl-1H-indole (inhibitor); 3-(pyridin-4-yl)-1H-indol-6-amine (inhibitor); Rockout (inhibitor); 3-methoxy-4-(oxazol-5-yl)aniline (inhibitor); 1-methoxy-3-(3-(pyridin-4-yl)-1H-indol-6-yl)urea (inhibitor); 3-(thiophen-3-yl)-1H-indol-6-amine (inhibitor); N-benzyl-9-oxo-9,10-dihydroacridine-3-carboxamide (inhibitor); Ethyl 3-(pyridin-4-yl)-1H-indole-6-carboxylate (inhibitor); Mycophenolic hydroxamic acid (inhibitor); Tiazofurin adenine dinucleotide (inhibitor); Mycophenolic bis(sulfonamide) (inhibitor); 6-Chloropurine Riboside, 5'-Monophosphate (inhibitor); Inosinic Acid (inhibitor); Nicotinamide-Adenine-Dinucleotide (inhibitor)

Function: Could also have a single-stranded nucleic acid-binding activity and could play a role in RNA and/or DNA metabolism. It may also have a role in the development of malignancy and the growth progression of some tumors. Catalyzes the conversion of inosine 5'-phosphate (IMP) to xanthosine 5'-phosphate (XMP), the first committed and rate-limiting step in the de novo synthesis of guanine nucleotides, and therefore plays an important role in the regulation of cell growth.
EC number: EC 1.1.1.205
Class: CH-OH donor oxidoreductase
Synonyms: IMPDH-II; IMPDH 2; IMPD2; IMPD 2; IMP dehydrogenase 2
Gene: IMPDH2
Target: Inosine-5'-monophosphate dehydrogenase 2 (IMPDH2)
